Pdlim4 (PDZ and LIM domain 4)
Mus musculus, RegNetwork

Targets (4):
Nfe2 Ssbp3 Tcf3 Zbtb9
